GO term: regulation of lipid metabolic process
Species: Drosophila melanogaster
Database: Gene Ontology annotations
Description: Any process that modulates the frequency, rate or extent of the chemical reactions and pathways involving lipids.
Identifier: GO:0019216
Synonyms: regulation of lipid metabolism
Parent terms: is a regulation of primary metabolic process
Regulates: regulates lipid metabolic process
Child terms with annotated genes: regulation of fatty acid metabolic process (8); regulation of steroid metabolic process (9); regulation of isoprenoid metabolic process (5); negative regulation of lipid metabolic process (15); positive regulation of lipid metabolic process (22); regulation of lipid biosynthetic process (26); regulation of lipid catabolic process (14); regulation of triglyceride metabolic process (14); regulation of phospholipid metabolic process (3)
Aspect: biological process
Evidence codes: IEA electronic annotation; IMP mutant phenotype; ISS sequence or structural similarity

Genes annotated directly (5):
- bwa (brain washing): involved in, ISS
- Desat1 (Desaturase 1): involved in, IMP PMID:19587536
- foxo (forkhead box, sub-group O): involved in, IMP PMID:18234213; IEA
- mir-14 (mir-14 stem loop): involved in, IMP PMID:12725740
- Pdp1 (PAR-domain protein 1): involved in, IMP PMID:24062952

Further genes annotated to more specific terms (47):
adp, Akh, Akt, AstA, AstC, Atf-2, Cds, CG2145, CG2765, CG3589, CG3626, CG42233, chico, Cnep1r2, Dd, eIF4EHP, Eip75B, elm, EndoU, Fdx1, Fdx2, fh, iPLA2-VIA, Lkb1, Lpin,
Lsd-1, Lsd-2, Mip, Nprl2, Nprl3, ouib, Pdk, Pdp, Pex3, PIP5K59B, Ptth, SCAP, schlank, Seipin, Sik3, Sirt4, SMSr, SP, spas, Spt-I, STUB1, sturkopf
